Cerebral Toxoplasmosis
Homo sapiens, Rat Genome Database disease ontology annotations

Infections of the BRAIN caused by the protozoan TOXOPLASMA gondii that primarily arise in individuals with IMMUNOLOGIC DEFICIENCY SYNDROMES (see also AIDS-RELATED OPPORTUNISTIC INFECTIONS). The infection may involve the brain diffusely or form discrete abscesses. Clinical manifestations include SEIZURES, altered mentation, headache, focal neurologic deficits, and INTRACRANIAL HYPERTENSION. (From Joynt, Clinical Neurology, 1998, Ch27, pp41-3)

Identifier: DOID:9001479
Synonyms: Central Nervous System Toxoplasmosis; Cerebral Toxoplasmoses; Intracranial Toxoplasmosis; Neurotoxoplasmosis
Parent terms: is a Central Nervous System Protozoal Infections; is a Brain Abscess; is a toxoplasmosis
Evidence codes: ISO sequence orthology

Genes annotated directly (1):
- NFKB1 (nuclear factor kappa B subunit 1): severity, ISO PMID:20156658
